Organism: Homo sapiens
Source: miEAA, miRTarBase mature

microRNAs (69):
hsa-miR-450a-1-3p, hsa-miR-1285-3p, hsa-miR-6884-5p, hsa-miR-6785-5p, hsa-miR-5001-5p, hsa-miR-3945, hsa-miR-363-5p, hsa-miR-7162-3p, hsa-miR-6836-5p, hsa-miR-4284, hsa-miR-7160-5p, hsa-miR-3689a-3p, hsa-miR-4478, hsa-miR-3929, hsa-miR-6780a-5p, hsa-miR-6860, hsa-miR-4505, hsa-miR-612, hsa-miR-186-5p, hsa-miR-6883-5p, hsa-miR-4492, hsa-miR-1293, hsa-miR-3122, hsa-miR-7854-3p, hsa-miR-4446-3p,
hsa-miR-5787, hsa-miR-4498, hsa-miR-383-3p, hsa-miR-1909-3p, hsa-miR-6788-5p, hsa-miR-3622b-5p, hsa-miR-652-3p, hsa-miR-887-5p, hsa-miR-6134, hsa-miR-6862-5p, hsa-miR-6756-5p, hsa-miR-6811-5p, hsa-miR-6779-5p, hsa-miR-6769a-5p, hsa-miR-485-5p, hsa-miR-6513-5p, hsa-miR-4728-5p, hsa-miR-30c-1-3p, hsa-miR-30c-2-3p, hsa-miR-7106-5p, hsa-miR-5189-5p, hsa-miR-665, hsa-miR-6132, hsa-miR-3689b-3p, hsa-miR-1273h-5p,
hsa-miR-24-3p, hsa-miR-6766-5p, hsa-miR-3913-5p, hsa-miR-149-3p, hsa-miR-196a-5p, hsa-miR-3187-5p, hsa-miR-7977, hsa-miR-6745, hsa-miR-6511b-5p, hsa-miR-6748-5p, hsa-miR-4483, hsa-miR-3689c, hsa-miR-762, hsa-miR-30b-3p, hsa-miR-3165, hsa-miR-6799-5p, hsa-miR-4253, hsa-miR-6722-3p, hsa-miR-6769b-5p

microRNA set: LLGL1
